Organism: Mus musculus
Source: Gene Ontology annotations
Aspect: biological process
Evidence codes: IEA electronic annotation; ISO sequence orthology; ISS sequence or structural similarity

Genes annotated directly (4):
- Gdpd2 (glycerophosphodiester phosphodiesterase domain containing 2): involved in, ISO
- Pigw: involved in, IEA
- Pgap3 (post-GPI attachment to proteins 3): involved in, ISO
- Pigb: acts upstream of or within, ISS PMID:8861954

Further genes annotated to more specific terms (30):
- Arv1 (ARV1 homolog, fatty acid homeostasis modulator)
- Cwh43 (cell wall biogenesis 43 C-terminal homolog)
- Dpm1 (dolichyl-phosphate mannosyltransferase subunit 1, catalytic)
- Dpm2 (dolichyl-phosphate mannosyltransferase subunit 2, regulatory)
- Gpaa1
- Mppe1 (metallophosphoesterase 1)
- Pgap1 (post-GPI attachment to proteins 1)
- Pgap2 (post-GPI attachment to proteins 2)
- Pgap4 (post-GPI attachment to proteins GalNAc transferase 4)
- Piga
- Pigc
- Pigf
- Pigg
- Pigh
- Pigk
- Pigl
- Pigm
- Pign
- Pigo
- Pigp
- Pigq
- Pigs
- Pigt
- Pigu
- Pigv
- Pigx
- Pigyl
- Pigz
- Pyurf (Pigy upstream reading frame)
- Slc30a5 (solute carrier family 30 (zinc transporter), member 5)

GO term: GPI anchor metabolic process
The chemical reactions and pathways involving glycosylphosphatidylinositol anchors, molecular mechanisms for attaching membrane proteins to the lipid bilayer of cell membranes. Structurally they consist of a molecule of phosphatidylinositol to which is linked, via the C-6 hydroxyl of the inositol, a carbohydrate chain. This chain is in turn linked to the protein through an ethanolamine phosphate group, the amino group of which is in amide linkage with the C-terminal carboxyl of the protein chain, the phosphate group being esterified to the C-6 hydroxyl of the terminal mannose of the core carbohydrate chain.
Identifier: GO:0006505
Synonyms: glycosylphosphatidylinositol metabolic process; glycosylphosphatidylinositol metabolism; GPI anchor metabolism
Parent terms: is a glycerophospholipid metabolic process; is a glycolipid metabolic process
Child terms with annotated genes: GPI anchor biosynthetic process (33)
